TAXIFOLIN CTD 00000115
Homo sapiens, Enrichr library DSigDB

Set type: genes related to a drug: targets, kinase assay hits, perturbation signatures and literature links
Resource: http://tanlab.ucdenver.edu/DSigDB/DSigDBv1.0/

Genes (36):
ABCC1, APOA1, APOB, CCNA1, CDC25A, CYP2E1, DCC, EGF, EHMT2, FGF18, FGF3, GAS6, GDF15, GFER, GSTM1, HMOX1, ICAM1, IFNG, JUN, KDM4E, LYPLA2, MAPK8, MTTP, NFE2L2, NQO1,
PDGFB, POLB, POLI, PSIP1, RASA1, STAT1, TRAF3, TXNRD1, XDH, XPA, XRCC4
